# DG(22:2n6/0:0/22:5n6)

Organism: Homo sapiens
Source: Harmonizome dataset HMDB Metabolites of Enzymes
Set type: metabolite
Association: protein-metabolite associations by manual literature curation
Measurement: association by literature curation

Genes (108):
- DGKH (diacylglycerol kinase eta)
- ROCK1 (Rho associated coiled-coil containing protein kinase 1)
- DGAT2 (diacylglycerol O-acyltransferase 2)
- PNLIPRP2 (pancreatic lipase related protein 2 (gene/pseudogene))
- DAGLA (diacylglycerol lipase alpha)
- SGMS1 (sphingomyelin synthase 1)
- RASGRP4 (RAS guanyl releasing protein 4)
- PRKCB (protein kinase C beta)
- RASGRP2 (RAS guanyl releasing protein 2)
- VAV2 (vav guanine nucleotide exchange factor 2)
- GMIP (GEM interacting protein)
- PRKCD (protein kinase C delta)
- PLCB1 (phospholipase C beta 1)
- PLCD3 (phospholipase C delta 3)
- PLEKHM1 (pleckstrin homology and RUN domain containing M1)
- PNPLA2 (patatin like domain 2, triacylglycerol lipase)
- PNPLA4 (patatin like domain 4, phospholipase and triacylglycerol lipase)
- GAL3ST1 (galactose-3-O-sulfotransferase 1)
- PNLIPRP1 (pancreatic lipase related protein 1)
- PRKCE (protein kinase C epsilon)
- CDS2 (CDP-diacylglycerol synthase 2)
- PCYT1A (phosphate cytidylyltransferase 1A, choline)
- DAGLB (diacylglycerol lipase beta)
- PLCB3 (phospholipase C beta 3)
- TRPC3 (transient receptor potential cation channel subfamily C member 3)
- PGS1 (phosphatidylglycerophosphate synthase 1)
- DGKQ (diacylglycerol kinase theta)
- DGAT1 (diacylglycerol O-acyltransferase 1)
- AKAP13 (A-kinase anchoring protein 13)
- DGKD (diacylglycerol kinase delta)
- DGKG (diacylglycerol kinase gamma)
- PLCB4 (phospholipase C beta 4)
- LIPF (lipase F, gastric type)
- PRKCH (protein kinase C eta)
- TRPC6 (transient receptor potential cation channel subfamily C member 6)
- PLCG2 (phospholipase C gamma 2)
- RAPGEF2 (Rap guanine nucleotide exchange factor 2)
- CDC42BPA (CDC42 binding protein kinase alpha)
- RASGRP1 (RAS guanyl releasing protein 1)
- PLEKHM3 (pleckstrin homology domain containing M3)
- PNPLA3 (patatin like domain 3, 1-acylglycerol-3-phosphate O-acyltransferase)
- AWAT1 (acyl-CoA wax alcohol acyltransferase 1)
- KSR1 (kinase suppressor of ras 1)
- PNLIP (pancreatic lipase)
- DEF8 (differentially expressed in FDCP 8 homolog)
- CHPT1 (choline phosphotransferase 1)
- CEL (carboxyl ester lipase)
- SLC27A1 (solute carrier family 27 member 1)
- PLPP2 (phospholipid phosphatase 2)
- AWAT2 (acyl-CoA wax alcohol acyltransferase 2)
- MOGAT3 (monoacylglycerol O-acyltransferase 3)
- CDIPT (CDP-diacylglycerol--inositol 3-phosphatidyltransferase)
- DGKB (diacylglycerol kinase beta)
- CDC42BPG (CDC42 binding protein kinase gamma)
- PLCD1 (phospholipase C delta 1)
- MOGAT1 (monoacylglycerol O-acyltransferase 1)
- PLCB2 (phospholipase C beta 2)
- PLCE1 (phospholipase C epsilon 1)
- UNC13C (unc-13 homolog C)
- PRKCA (protein kinase C alpha)
- KSR2 (kinase suppressor of ras 2)
- PLCD4 (phospholipase C delta 4)
- VAV3 (vav guanine nucleotide exchange factor 3)
- CDS1 (CDP-diacylglycerol synthase 1)
- DGKI (diacylglycerol kinase iota)
- PLCH2 (phospholipase C eta 2)
- LIPC (lipase C, hepatic type)
- PITPNM1 (phosphatidylinositol transfer protein membrane associated 1)
- AGK (acylglycerol kinase)
- ARHGEF28 (Rho guanine nucleotide exchange factor 28)
- DGKK (diacylglycerol kinase kappa)
- DGAT2L6 (diacylglycerol O-acyltransferase 2 like 6)
- TRPC7 (transient receptor potential cation channel subfamily C member 7)
- DGKA (diacylglycerol kinase alpha)
- UNC13B (unc-13 homolog B)
- MOGAT2 (monoacylglycerol O-acyltransferase 2)
- TNS2 (tensin 2)
- PRKCI (protein kinase C iota)
- ARHGEF2 (Rho/Rac guanine nucleotide exchange factor 2)
- PRKCG (protein kinase C gamma)
- SGMS2 (sphingomyelin synthase 2)
- PNLIPRP3 (pancreatic lipase related protein 3)
- PLPP3 (phospholipid phosphatase 3)
- STAC3 (SH3 and cysteine rich domain 3)
- PRKCZ (protein kinase C zeta)
- CDC42BPB (CDC42 binding protein kinase beta)
- PLCZ1 (phospholipase C zeta 1)
- MYO9B (myosin IXB)
- ARAF (A-Raf proto-oncogene, serine/threonine kinase)
- LIPE (lipase E, hormone sensitive type)
- PLPP1 (phospholipid phosphatase 1)
- PRKD3 (protein kinase D3)
- RAF1 (Raf-1 proto-oncogene, serine/threonine kinase)
- DGKE (diacylglycerol kinase epsilon)
- PRKD2 (protein kinase D2)
- RASSF1 (Ras association domain family member 1)
- PRKD1 (protein kinase D1)
- CIT (citron rho-interacting serine/threonine kinase)
- PRKCQ (protein kinase C theta)
- BRAF (B-Raf proto-oncogene, serine/threonine kinase)
- ROCK2 (Rho associated coiled-coil containing protein kinase 2)
- UNC13A (unc-13 homolog A)
- LIPG (lipase G, endothelial type)
- LPL (lipoprotein lipase)
- PLCG1 (phospholipase C gamma 1)
- PLCH1 (phospholipase C eta 1)
- ARHGAP45 (Rho GTPase activating protein 45)
- ARHGAP29 (Rho GTPase activating protein 29)

Link: http://www.hmdb.ca/metabolites/HMDB56344
